Organism: Rattus norvegicus
Source: Gene Ontology annotations
Aspect: biological process
Evidence codes: IBA biological aspect of ancestor; ISO sequence orthology

Genes annotated directly (5):
- Ciita (class II, major histocompatibility complex, transactivator): involved in, IBA; ISO
- Ifnl1 (interferon, lambda 1): involved in, ISO
- Il33 (interleukin 33): acts upstream of or within, ISO
- Nlrc5 (NLR family, CARD domain containing 5): involved in, ISO
- Nlrp12 (NLR family, pyrin domain containing 12): acts upstream of or within, ISO | involved in, IBA

GO term: positive regulation of MHC class I biosynthetic process
Any process that activates or increases the frequency, rate or extent of the chemical reactions and pathways resulting in the formation of MHC class I.
Identifier: GO:0045345
Synonyms: positive regulation of major histocompatibility complex class I biosynthesis; positive regulation of major histocompatibility complex class I biosynthetic process; positive regulation of MHC class I anabolism; positive regulation of MHC class I biosynthesis; positive regulation of MHC class I formation; positive regulation of MHC class I synthesis
Parent terms: is a positive regulation of macromolecule biosynthetic process; is a regulation of MHC class I biosynthetic process
Regulates: positively regulates MHC class I biosynthetic process
